# single-stranded 3'-5' DNA helicase activity

Organism: Rattus norvegicus
Source: Gene Ontology annotations
Aspect: molecular function
Evidence codes: IEA electronic annotation; ISO sequence orthology

Catalysis of the reaction: ATP + H2O = ADP + phosphate, in the presence of single-stranded DNA; drives the unwinding of the DNA helix in the direction 3' to 5'.

Genes annotated directly (2):
- Dhx9 (DExH-box helicase 9): enables, IEA; ISO
- Helq (helicase, POLQ-like): enables, IEA; ISO

Identifier: GO:1990518
Parent terms: is a single-stranded DNA helicase activity; is a 3'-5' DNA helicase activity
